Disease: Huntington's disease-like 2
Species: Danio rerio
Database: Alliance of Genome Resources disease annotations
Description: A neurodegenerative disease characterized by involuntary movements and abnormalities of voluntary movements, psychiatric symptoms, weight loss, and dementia with onset in the fourth decade and death about 20 years after disease onset, and has material basis in autosomal dominant inheritance of heterozygous expansion of a CAG/CTG repeat in the junctophilin-3 gene (JPH3) on chromosome 16q24.
Identifier: DOID:0090104
Synonyms: HDL2; Huntington Disease-Like 2; JPH3-RELATED CONDITION
Parent terms: is a choreatic disease; is a neurodegenerative disease; is a dementia; is a cognitive disorder; is a Nervous System Heredodegenerative Disorders
Evidence codes: IEA electronic annotation

Associated genes (2):
- jph3b (junctophilin 3b): implicated via orthology, IEA based on JPH3 (Hsa)
- jph3a (junctophilin 3a): implicated via orthology, IEA based on JPH3 (Hsa)
